Organism: Homo sapiens
Source: Rat Genome Database disease ontology annotations
Evidence codes: IAGP association of genotype and phenotype

Genes annotated directly (1):
- ATP6V1E1 (ATPase H+ transporting V1 subunit E1): IAGP from ClinVar; IAGP from OMIM; IAGP from ClinVar PMID:25741868; 1 more

Disease: autosomal recessive cutis laxa type IIC
An autosomal recessive cutis laxa type II classic type characterized by cardiovascular involvement that has material basis in homozygous mutation in the ATP6V1E1 gene on chromosome 22q11.
Identifier: DOID:0070140
Synonyms: ARCL2C; AUTOSOMAL RECESSIVE CUTIS LAXA TYPE 2C
Parent terms: is a autosomal recessive cutis laxa type II classic type
